Organism: Mus musculus
Source: Alliance of Genome Resources disease annotations
Evidence codes: IEA electronic annotation

Associated genes (1):
- Syne2 (spectrin repeat containing, nuclear envelope 2): implicated via orthology, IEA based on SYNE2 (Hsa)

Disease: autosomal dominant Emery-Dreifuss muscular dystrophy 5
An Emery-Dreifuss muscular dystrophy that has material basis in an autosomal dominant mutation of the SYNE2 gene on chromosome 14q23.2.
Identifier: DOID:0070250
Synonyms: EDMD5; Emery-Dreifuss muscular dystrophy 5; SYNE2-related condition
Parent terms: is a autosomal dominant disease; is a Emery-Dreifuss muscular dystrophy
